Organism: Xenopus laevis
Source: Gene Ontology annotations
Aspect: biological process
Evidence codes: IEA electronic annotation

Genes annotated directly: acts upstream of or within, IEA (4):
gss.L, gclm.L, gclc.L, gclc.S

GO term: glutathione biosynthetic process
The chemical reactions and pathways resulting in the formation of glutathione, the tripeptide glutamylcysteinylglycine, which acts as a coenzyme for some enzymes and as an antioxidant in the protection of sulfhydryl groups in enzymes and other proteins.
Identifier: GO:0006750
Synonyms: glutathione anabolism; glutathione biosynthesis; glutathione formation; glutathione synthesis
Parent terms: is a glutathione metabolic process; is a nonribosomal peptide biosynthetic process; is a modified amino acid biosynthetic process; is a sulfur compound biosynthetic process
